# Abnormal heart rate variability

Organism: Homo sapiens
Source: Human Phenotype Ontology gene annotations

Any abnormality in the variability of the time interval between successive heartbeats.

Genes with this phenotype in their diseases (21):
- CDON (cell adhesion associated, oncogene regulated): Semilobar holoprosencephaly (ORPHA:220386, occasional); Midline interhemispheric variant of holoprosencephaly (ORPHA:93926, occasional); Lobar holoprosencephaly (ORPHA:93924, occasional); 1 more
- CRIPTO (cripto, EGF-CFC family member): Semilobar holoprosencephaly (ORPHA:220386, occasional); Midline interhemispheric variant of holoprosencephaly (ORPHA:93926, occasional); Lobar holoprosencephaly (ORPHA:93924, occasional); 1 more
- DISP1 (dispatched RND transporter family member 1): Semilobar holoprosencephaly (ORPHA:220386, occasional); Midline interhemispheric variant of holoprosencephaly (ORPHA:93926, occasional); Lobar holoprosencephaly (ORPHA:93924, occasional); 1 more
- DLL1 (delta like canonical Notch ligand 1): Semilobar holoprosencephaly (ORPHA:220386, occasional); Midline interhemispheric variant of holoprosencephaly (ORPHA:93926, occasional); Lobar holoprosencephaly (ORPHA:93924, occasional); 1 more
- FGF8 (fibroblast growth factor 8): Semilobar holoprosencephaly (ORPHA:220386, occasional); Midline interhemispheric variant of holoprosencephaly (ORPHA:93926, occasional); Lobar holoprosencephaly (ORPHA:93924, occasional); 1 more
- FGFR1 (fibroblast growth factor receptor 1): Semilobar holoprosencephaly (ORPHA:220386, occasional); Lobar holoprosencephaly (ORPHA:93924, occasional)
- FOXH1 (forkhead box H1): Semilobar holoprosencephaly (ORPHA:220386, occasional); Midline interhemispheric variant of holoprosencephaly (ORPHA:93926, occasional); Lobar holoprosencephaly (ORPHA:93924, occasional); 1 more
- GALC (galactosylceramidase): Infantile Krabbe disease (ORPHA:206436, occasional)
- GAS1 (growth arrest specific 1): Semilobar holoprosencephaly (ORPHA:220386, occasional); Midline interhemispheric variant of holoprosencephaly (ORPHA:93926, occasional); Lobar holoprosencephaly (ORPHA:93924, occasional); 1 more
- GLI2 (GLI family zinc finger 2): Semilobar holoprosencephaly (ORPHA:220386, occasional); Midline interhemispheric variant of holoprosencephaly (ORPHA:93926, occasional); Lobar holoprosencephaly (ORPHA:93924, occasional); 1 more
- NODAL (nodal growth differentiation factor): Semilobar holoprosencephaly (ORPHA:220386, occasional); Midline interhemispheric variant of holoprosencephaly (ORPHA:93926, occasional); Lobar holoprosencephaly (ORPHA:93924, occasional); 1 more
- PLCH1 (phospholipase C eta 1): Alobar holoprosencephaly (ORPHA:93925, occasional)
- PSAP (prosaposin): Infantile Krabbe disease (ORPHA:206436, occasional)
- PTCH1 (patched 1): Semilobar holoprosencephaly (ORPHA:220386, occasional); Midline interhemispheric variant of holoprosencephaly (ORPHA:93926, occasional); Lobar holoprosencephaly (ORPHA:93924, occasional); 1 more
- SHH (sonic hedgehog signaling molecule): Semilobar holoprosencephaly (ORPHA:220386, occasional); Midline interhemispheric variant of holoprosencephaly (ORPHA:93926, occasional); Lobar holoprosencephaly (ORPHA:93924, occasional); 1 more
- SIX3 (SIX homeobox 3): Semilobar holoprosencephaly (ORPHA:220386, occasional); Midline interhemispheric variant of holoprosencephaly (ORPHA:93926, occasional); Lobar holoprosencephaly (ORPHA:93924, occasional); 1 more
- SMC1A (structural maintenance of chromosomes 1A): Semilobar holoprosencephaly (ORPHA:220386, occasional)
- STAG2 (STAG2 cohesin complex component): Semilobar holoprosencephaly (ORPHA:220386, occasional); Alobar holoprosencephaly (ORPHA:93925, occasional)
- STIL (STIL centriolar assembly protein): Semilobar holoprosencephaly (ORPHA:220386, occasional); Midline interhemispheric variant of holoprosencephaly (ORPHA:93926, occasional); Lobar holoprosencephaly (ORPHA:93924, occasional); 1 more
- TGIF1 (TGFB induced factor homeobox 1): Semilobar holoprosencephaly (ORPHA:220386, occasional); Midline interhemispheric variant of holoprosencephaly (ORPHA:93926, occasional); Lobar holoprosencephaly (ORPHA:93924, occasional); 1 more
- ZIC2 (Zic family zinc finger 2): Semilobar holoprosencephaly (ORPHA:220386, occasional); Midline interhemispheric variant of holoprosencephaly (ORPHA:93926, occasional); Lobar holoprosencephaly (ORPHA:93924, occasional); 1 more

Further genes annotated to more specific terms (5):
- NDC1 (NDC1 transmembrane nucleoporin)
- PHOX2B (paired like homeobox 2B)
- GSN (gelsolin)
- MADD (MAP kinase activating death domain)
- CACNA1D (calcium voltage-gated channel subunit alpha1 D)

Identifier: HP:0031860
Parent terms: is a Arrhythmia
Child terms with annotated genes: Decreased heart rate variability (4); Increased heart rate variability (1)
